USF1 (upstream transcription factor 1)
Homo sapiens, DoRothEA

Confidence scale: A (highest, curated) to E (lowest, predicted from motifs or co-expression)

Confidence A, negative mode of regulation (3):
- CYP19A1 (cytochrome P450 family 19 subfamily A member 1)
- CYP1A1 (cytochrome P450 family 1 subfamily A member 1)
- PTGS2 (prostaglandin-endoperoxide synthase 2)

Confidence A, positive mode of regulation (56):
- TYMS (thymidylate synthetase)
- TGFB1 (transforming growth factor beta 1)
- B2M (beta-2-microglobulin)
- FBP1 (fructose-bisphosphatase 1)
- APEX1 (apurinic/apyrimidinic endodeoxyribonuclease 1)
- CTSB (cathepsin B)
- CYP1A2 (cytochrome P450 family 1 subfamily A member 2)
- MYH9 (myosin heavy chain 9)
- ID4 (inhibitor of DNA binding 4)
- PKLR (pyruvate kinase L/R)
- SLC22A2 (solute carrier family 22 member 2)
- SERPINE1 (serpin family E member 1)
- SLC1A3 (solute carrier family 1 member 3)
- GATA5 (GATA binding protein 5)
- CD2 (CD2 molecule)
- NUP188 (nucleoporin 188)
- APC (APC regulator of Wnt signaling pathway)
- OGN (osteoglycin)
- LIPC (lipase C, hepatic type)
- CTSD (cathepsin D)
- APOC3 (apolipoprotein C3)
- S100A6 (S100 calcium binding protein A6)
- BRCA2 (BRCA2 DNA repair associated)
- CDK4 (cyclin dependent kinase 4)
- APOA2 (apolipoprotein A2)
- CEACAM1 (CEA cell adhesion molecule 1)
- TCN2 (transcobalamin 2)
- FMR1 (fragile X messenger ribonucleoprotein 1)
- PTPN6 (protein tyrosine phosphatase non-receptor type 6)
- APOA5 (apolipoprotein A5)
- CCNB1 (cyclin B1)
- HOXB4 (homeobox B4)
- HMOX1 (heme oxygenase 1)
- ABCA1 (ATP binding cassette subfamily A member 1)
- IFNG (interferon gamma)
- TOP3A (DNA topoisomerase III alpha)
- CIITA (class II major histocompatibility complex transactivator)
- P4HA1 (prolyl 4-hydroxylase subunit alpha 1)
- CYP3A4 (cytochrome P450 family 3 subfamily A member 4)
- CXCR4 (C-X-C motif chemokine receptor 4)
- TRIM25 (tripartite motif containing 25)
- FASN (fatty acid synthase)
- HOXB7 (homeobox B7)
- PIGR (polymeric immunoglobulin receptor)
- SF1 (splicing factor 1)
- SERBP1 (SERPINE1 mRNA binding protein 1)
- PF4 (platelet factor 4)
- PTGDS (prostaglandin D2 synthase)
- TERT (telomerase reverse transcriptase)
- GCK (glucokinase)
- FCER1A (Fc epsilon receptor Ia)
- ISG20 (interferon stimulated exonuclease gene 20)
- TGFB2 (transforming growth factor beta 2)
- SLC19A1 (solute carrier family 19 member 1)
- CEBPA (CCAAT enhancer binding protein alpha)
- CEACAM5 (CEA cell adhesion molecule 5)
